Disease: Pleurisy
Species: Homo sapiens
Database: Comparative Toxicogenomics Database
Identifier: MESH:D010998

Marker or mechanism genes (6):
- IL6 (interleukin 6): PMID 11181422
- IL10 (interleukin 10): PMID 11181422
- IL1B (interleukin 1 beta): PMID 11181422
- ICAM1 (intercellular adhesion molecule 1): PMID 11181422
- SELP (selectin P): PMID 11181422
- TNF (tumor necrosis factor): PMID 11181422
